ETV7 (ETS variant transcription factor 7)
Homo sapiens, ChEA3 tissue library, liver

Content: genes co-expressed with the factor in samples of this tissue

Co-expressed genes (300):
RPL23AP50 RP11-25L5.2 NDUFB4P9 DADB-127H9.10 RP11-395L14.17 EXOC7P1 UGT2A2 DNM1P38 CASQ2 GYG1P2 AC073052.1 XXBAC-BPGBPG34I8.2 MTND3P1 RP11-694I15.7 RP11-478H16.1 RPL7AP60 HELT DAZ1 TMEM95 RP11-534I8.1 RP1-200G19.1 DAMA-236L13.20 AC002519.6 MROH8 SPDYE8
GOLGA6L17P UCMA PIWIL2 RP11-295D4.7 RP13-13A3.1 CEP63 GCNT1P1 AC145212.2 TAS2R14 RP11-2H8.3 PRAC1 TRAV41 RP1-102E24.6 RP11-490D19.8 AF196972.3 AC105052.1 CFAP141 RP11-478C6.5 PKD2L2 SPDYE9 NPIPB8 HAUS1P1 OR11M1P RP11-316J7.4 ZNF287
RP1-20N2.7 NPM1P2 GAPDHP45 POM121B SCB-64M4.1 SFT2D3 EEF1AKMT3 SCOCP1 USP6 AF165138.7 USP18 CXCL11 RP11-411B10.4 IFTAP HERC6 UBE2L6 IFI35 RP11-432F4.2 BATF2 RP11-588F10.1 RBISP1 OAS2 SMTNL1 FRG1CP MTND5P21
CXCL10 RSAD2 RP5-1049N15.2 CTXN3 RP11-212D19.4 MX1 ST6GAL2 OAS1 SPDYE11 CTD-3148I10.9 TSSK3 DET1 RP11-316K19.3 HERC5 IFIT3 CMPK2 RIGI PLEKHG7 IFIT1 ZNF675 EPSTI1 OAS3 RP11-322D14.1 LIPT1 RP11-270B14.1
HDC RBM43 GTF2IP12 LLNLR-285B5.1 ARMS2 PCDHGB2 ISG15 PDC OASL RRN3P3 IFIH1 MAGIX DDX60 TRAV35 PIGCP2 AC017035.2 FSD1L TLR3 EOGT PARP9 ARPC3P1 AADACL4 MARCHF1 IFI44 USB1
VN1R20P ACOD1 ASCL4 NUFIP1 SCGB2B2 RTP4 BTN3A3 APOL3 RBPJL RP1-7G5.5 NACAP5 TRIM69 CTD-2616J11.11 IFI44L DTX3L KYAT1 FUNDC2P4 PTCHD3P2 MED28P1 RP11-158C21.3 IFIT2 CDC42P4 LIAS RP11-732A19.1 RP3-511B24.5
SMYD4 RP11-15H7.2 TRIM14 CFAP61 ZNF37CP ZNFX1 ZNF844 LDHAL6EP HNRNPA3P9 FOSL1P1 CCT5P2 RP11-498D10.8 RP11-334A14.2 ADIPOR1P2 TRIM22 SDCBPP1 BSN GLULP5 HSFY3P ZNF497 RP11-416A17.1 LAMP3 EIF5AL1 ABCA10 MIX23P3
METAP1D RP11-98J23.1 ABHD13 DDX60L CABP2 KRABD4 TNFSF10 STAT1 SPACA4 CLIC2 ZNF670-ZNF695 TVP23C VIPAS39 NMI XAF1 ZBTB24 IFIT5 CCL8 FHL5 WARS2 RP5-966M1.5 CYCSP28 SMYD1 GRAMD1C SERBP1P5
ADTRP HTR4 SLC7A9 MX2 APOL6 SAMD9L DHX58 TRAV9-2 HELZ2 AC066692.3 LRIG2 CAV3 CTA-292E10.7 EIF2AK2 CMSS1 GBP3 GBP4 PARP14 ASB7 LRIT2 SETDB1 SAMHD1 PARP12 AGAP5 RP11-883G10.1
RP11-571M6.15 TRIM21 THAP12P9 RP11-252I14.1 TRIM68 RP11-629O1.3 MTND4P32 RP11-349G13.3 CXXC4 NCKAP5 RP11-176H8.3 GBP1 RP11-120J4.1 IRF9 RP11-163E9.1 PLEKHA4 RPS12P10 RP11-59H1.1 DENND2A MFRP RPL23AP75 UBA7 MYL2 RPS23P10 RP11-446E24.4
CYP4F22 RP11-255E6.5 PSMB9 EEF1B2P7 EFCAB12 SYNE4 PSMB8 CD72 C10orf71 MSRA SERBP1P6 UNGP1 CRYZP1 CTAGE15 RUMY3 IL7 MAPRE1P1 SLC25A28 SLC5A1 PLSCR1 SHFL ATP5MC2P3 SEC61A2 AL049758.2 IGIP
RPL7AP34 PLAAT4 TAP2 STAT2 ANOS1 RP11-5P18.1 RP11-1109M24.14 C2CD5 SLC23A1 LYPD6 ZNF674 KLHL20 PARP3 RP11-707G14.8 PALD1 RP11-616K6.1 SHLD2P3 AC004022.7 TRAV17 CKM MYD88 RP11-728K20.1 FASTKD1 RP11-468E2.4 SYN1
